Organism: Homo sapiens
Source: Harmonizome dataset HMDB Metabolites of Enzymes
Set type: metabolite
Association: protein-metabolite associations by manual literature curation
Measurement: association by literature curation

Genes (34):
- APOA1 (apolipoprotein A1)
- APOA4 (apolipoprotein A4)
- APOA5 (apolipoprotein A5)
- APOB (apolipoprotein B)
- APOC3 (apolipoprotein C3)
- APOE (apolipoprotein E)
- CD36 (CD36 molecule (CD36 blood group))
- CEL (carboxyl ester lipase)
- CES1 (carboxylesterase 1)
- CETP (cholesteryl ester transfer protein)
- CPT1A (carnitine palmitoyltransferase 1A)
- CPT1B (carnitine palmitoyltransferase 1B)
- CPT2 (carnitine palmitoyltransferase 2)
- DGAT1 (diacylglycerol O-acyltransferase 1)
- DGAT2 (diacylglycerol O-acyltransferase 2)
- LIPA (lipase A, lysosomal acid type)
- LIPC (lipase C, hepatic type)
- LIPE (lipase E, hormone sensitive type)
- LIPF (lipase F, gastric type)
- LIPG (lipase G, endothelial type)
- LPL (lipoprotein lipase)
- MGLL (monoglyceride lipase)
- MOGAT1 (monoacylglycerol O-acyltransferase 1)
- MOGAT2 (monoacylglycerol O-acyltransferase 2)
- MOGAT3 (monoacylglycerol O-acyltransferase 3)
- MTTP (microsomal triglyceride transfer protein)
- P4HB (prolyl 4-hydroxylase subunit beta)
- PLB1 (phospholipase B1)
- PNLIP (pancreatic lipase)
- PNLIPRP1 (pancreatic lipase related protein 1)
- PNLIPRP2 (pancreatic lipase related protein 2 (gene/pseudogene))
- PNPLA3 (patatin like domain 3, 1-acylglycerol-3-phosphate O-acyltransferase)
- PNPLA4 (patatin like domain 4, phospholipase and triacylglycerol lipase)
- SLC27A1 (solute carrier family 27 member 1)

Gene list: TG(22:4(7Z,10Z,13Z,16Z)/22:2(13Z,16Z)/22:6(4Z,7Z,10Z,13Z,16Z,19Z))
Link: http://www.hmdb.ca/metabolites/HMDB54827
